# positive regulation of mating-type specific transcription, DNA-templated

Organism: Nakaseomyces glabratus CBS 138
Source: Gene Ontology annotations
Aspect: biological process
Evidence codes: IEA electronic annotation

Any mating-type specific process that activates or increases the rate of cellular DNA-templated transcription.

Genes annotated directly (2):
- CAGL0B00242g: acts upstream of or within, IEA
- MATalpha1 (transcriptional co-activator mating type protein alpha): acts upstream of or within, IEA

Identifier: GO:0045895
Synonyms: positive regulation of mating-type specific transcription, DNA-dependent; up regulation of transcription, mating-type specific; up-regulation of transcription, mating-type specific; upregulation of transcription, mating-type specific
Parent terms: is a regulation of mating-type specific transcription, DNA-templated; is a positive regulation of DNA-templated transcription
